Organism: Homo sapiens
Source: CellMarker 2.0
Tissue: Adipose tissue
Condition: normal

Marker genes (2):
- MCAM (melanoma cell adhesion molecule): reported as CD146; experiment (PMID 25484990)
- PECAM1 (platelet and endothelial cell adhesion molecule 1): reported as CD31; experiment (PMID 25484990)

Cell type: Smooth muscle cell, Adipose tissue
Cell Ontology: CL:0000192
Papers: Characterization of mechanical and regenerative properties of human, adipose stromal cells. Cellular and molecular bioengineering 2014 (PMID 25484990)
